Organism: Homo sapiens
Source: ChEA3 tissue library, innate immunity
Content: genes co-expressed with the factor in samples of this tissue

Co-expressed genes (300):
TNFAIP8, RIPK1, RNF19B, PHF11, SLC25A28, IL15RA, RIGI, N4BP2L1, GCH1, IFI44, PML, GPR132, STAT4, GTF2B, IL15, ARID5A, NEURL3, DYRK3, PTGES3P1, IL27, DYNLT1, MASTL, TNFSF9, SHFL, TDRD7,
SOCS3, WBP4, RELA, CTNNBL1, APOL2, SLAMF7, RTP4, OASL, DCP1A, TRIP10, CGAS, KMO, SOCS1, PPP3CC, ACOX3, BATF2, BLZF1, RBM7, BCL2A1, ICAM1, DHX58, ELOVL7, GBP2, DDX60L, ARL5B,
NECTIN2, TICAM1, RND1, IFIH1, SOD2, CCL4, TRAF3IP2, PRPF3, TRIM25, IL10, IL7, HDX, PANX1, DUSP2, SSTR2, RHCG, TENT2, KLF9, HERC6, TRAF1, RBBP8, HES4, IL1RN, NFKB2, DNAJB6,
ACOD1, CDC42EP2, SLCO3A1, ABI1, PTGS2, HIVEP2, PTX3, TRIM21, PI4K2B, SCN1B, FFAR3, GCNT4, CYLD, SLAMF1, TNFAIP3, IRF1, CYRIA, STX5, SAV1, TNIP3, NOCT, ABTB2, PDGFRL, ZBTB42, ZNFX1,
ADA, APOL1, SDC4, NBN, HPN, EHD1, ISG20, SQOR, MB21D2, SLC41A2, CFAP99, PNRC1, ZC3HAV1, ZC3H12A, SMIM3, TRIM26, NOD1, MEFV, PRXL2C, MAP3K8, MAMLD1, ELK1, RP11-234B24.6, CMPK2, RDH14,
IFIT5, RSAD2, CD274, WI2-1896O14.1, HAPLN3, TNIP1, ZNF200, NCOA7, DDX60, LRRFIP2, GBP1P1, HERC5, RBM22, PARP12, SP140L, DRAM1, MX2, PLGRKT, LACTB, TJP2, HELZ2, CLCF1, TMEM63B, ADORA2A, BCL3,
CD40, ZNRF2, ITPKC, RASL11A, NFKBIA, IFIT3, ACTN2, CCL3, MMAA, ELL, MGAM, CCL4L2, SERPINB1, TSLP, BIRC2, HLX, ATF7IP2, C2orf76, MAD2L1BP, CASP5, PLSCR1, LITAF, BANP, CTD-3088G3.8, DNAAF1,
CNP, NKX3-1, PFKFB3, PTGIR, ANKLE2, THAP2, NANS, OSR2, SPSB1, TRADD, ZNF267, COQ10B, WTAP, TMEM217, IFI35, PELI1, RABGEF1, CDCA4, PNPT1, ADPRS, IL36RN, APOL6, PTPN1, ATXN7L1, ETV7,
ATP10A, RP2, GPRC5A, RNF149, IL6, GRAMD2B, LCP2, OSER1, HESX1, HCAR2, TMEM140, BAG1, TIPARP, CCRL2, RAPGEF2, ACOT9, RTCB, CR1L, STAT5A, C11orf96, CCL5, TNF, HS3ST3B1, RIN2, DDX52,
SELENOK, CFLAR, RHOU, GBP1, TNFAIP2, STK17A, CASP4, UBE2Z, RIPOR3, CEBPD, NIPAL4, EPSTI1, EZH2, GBP3, PRDM8, MOV10, CDKN2B, OGFR, UBE2D1, C8orf76, GTPBP1, FSD1L, TEC, ASTL, DCUN1D3,
PALS1, TRMT44, ERO1B, PLA2G4A, CMTR1, PTPN2, TRIM5, RP11-726G1.1, PGM5, RIPK2, INSIG1, NAPA, CMAHP, TMEM62, RP11-12A2.1, CCSER2, BTG3, TICAM2, CCNJ, USP18, GADD45B, PCGF5, C18ORF21, MRPS24, SNN,
PARP14, CCL3L3, HES1, TP53INP2, HAS1, CASP10, ELL2, ARL8B, RP11-705C15.2, N4BP1, TTC38, GMEB2, RPS6KC1, B4GALT5, BLVRA, VPS9D1, STK26, STRIP2, SLFN5, DNAJB9, BAZ1A, SBNO2, MGAT2, ANTXR2, CASP7

Transcription factor: ZNF277 (zinc finger protein 277)
